# phenylalanine-tRNA ligase complex

Organism: Candida albicans SC5314
Source: Gene Ontology annotations
Aspect: cellular component
Evidence codes: IBA biological aspect of ancestor; ISS sequence or structural similarity

An enzyme complex that catalyzes the ligation of phenylalanine to tRNA(Phe), forming L-phenylalanyl-tRNA(Phe).

Genes annotated directly (2):
- FRS1 (phenylalanine--tRNA ligase subunit beta): part of, ISS PMID:9561746; IBA
- FRS2 (phenylalanine--tRNA ligase subunit alpha): part of, IBA

Identifier: GO:0009328
Parent terms: is a catalytic complex; part of cytoplasm
